microRNA set: CXorf39
Species: Homo sapiens
Database: miEAA, NPInter mature

microRNAs (1):
- hsa-miR-155-3p
